Organism: Rattus norvegicus
Source: Gene Ontology annotations
Aspect: biological process
Evidence codes: IEA electronic annotation; ISO sequence orthology; ISS sequence or structural similarity

Genes annotated directly (2):
- Ubqln1 (ubiquilin 1): involved in, ISS; ISO
- P4hb (prolyl 4-hydroxylase subunit beta): involved in, IEA; ISO

Further genes annotated to more specific terms (50):
- AABR07001519.1
- Adcy10 (adenylate cyclase 10)
- Akt1 (AKT serine/threonine kinase 1)
- Atf4 (activating transcription factor 4)
- Bag5 (BAG cochaperone 5)
- Ca3 (carbonic anhydrase 3)
- Cpe (carboxypeptidase E)
- Ctnnb1 (catenin beta 1)
- Fbxo7 (F-box protein 7)
- Fbxw7 (F-box and WD repeat domain containing 7)
- Fgf2 (fibroblast growth factor 2)
- Fyn (FYN proto-oncogene, Src family tyrosine kinase)
- Fzd1 (frizzled class receptor 1)
- Gata4 (GATA binding protein 4)
- Gpx1 (glutathione peroxidase 1)
- Hif1a (hypoxia inducible factor 1 subunit alpha)
- Hspb1 (heat shock protein family B (small) member 1)
- Hsph1 (heat shock protein family H (Hsp110) member 1)
- Il10 (interleukin 10)
- Mapk7 (mitogen-activated protein kinase 7)
- Mcl1 (MCL1 apoptosis regulator, BCL2 family member)
- Mir133a1 (microRNA 133a-1)
- Mir29b-3 (microRNA mir-29b-3)
- Mir29b1 (microRNA 29b-1)
- Mir29b2 (microRNA 29b-2)
- Mmp2 (matrix metallopeptidase 2)
- Nfe2l2 (NFE2 like bZIP transcription factor 2)
- Nme5 (NME/NM23 family member 5)
- Nol3 (nucleolar protein 3)
- Nono (non-POU domain containing, octamer-binding)
- Nox1 (NADPH oxidase 1)
- Park7 (Parkinsonism associated deglycase)
- Parp1 (poly (ADP-ribose) polymerase 1)
- Pink1 (PTEN induced kinase 1)
- Ppia (peptidylprolyl isomerase A)
- Ppial4d (peptidylprolyl isomerase A (cyclophilin A)-like 4D)
- Prkn (parkin RBR E3 ubiquitin protein ligase)
- Prnp (prion protein)
- Prodh1 (proline dehydrogenase 1)
- Pycr1 (pyrroline-5-carboxylate reductase 1)
- Rack1 (receptor for activated C kinase 1)
- Ralbp1 (ralA binding protein 1)
- Sfpq (splicing factor proline and glutamine rich)
- Sirt1 (sirtuin 1)
- Sod1 (superoxide dismutase 1)
- Sod2 (superoxide dismutase 2)
- Trap1 (TNF receptor-associated protein 1)
- Trem2 (triggering receptor expressed on myeloid cells 2)
- Vnn1 (vanin 1)
- Wnt1 (Wnt family member 1)

GO term: regulation of oxidative stress-induced intrinsic apoptotic signaling pathway
Any process that modulates the frequency, rate or extent of an oxidative stress-induced intrinsic apoptotic signaling pathway.
Identifier: GO:1902175
Synonyms: regulation of intrinsic apoptotic signaling pathway in response to oxidative stress
Parent terms: is a regulation of intrinsic apoptotic signaling pathway
Regulates: regulates intrinsic apoptotic signaling pathway in response to oxidative stress
Child terms with annotated genes: negative regulation of oxidative stress-induced intrinsic apoptotic signaling pathway (37); positive regulation of oxidative stress-induced intrinsic apoptotic signaling pathway (10); regulation of oxidative stress-induced neuron intrinsic apoptotic signaling pathway (25); regulation of intrinsic apoptotic signaling pathway in response to hydrogen peroxide (8)
